Organism: Homo sapiens
Source: ChEA3, GTEx co-expression library
Content: the 300 genes whose expression follows the factor's most closely across GTEx samples

Co-expressed genes (300):
PNRC1, CEBPB, CSRNP1, CEBPD, FOSL2, MAFF, NXT1, CHD1, SNORD10, RBM7, RARA, RNF122, ING1, DEDD, SMNDC1, SERTAD3, RELA, CCDC71L, AGO2, RAB20, RLF, PHC2, NOCT, ZNF394, GADD45B,
DCUN1D3, ELL, SBNO2, ARID5B, CSGALNACT2, CD99P1, MED30, ARID5A, WTAP, MAP3K8, CHSY1, ZNF143, ZNF410, JMJD6, RAP1B, STK3, BIN3, PLSCR1, JUNB, NUTM2B-AS1, GLA, NAMPT, CDKN1A, PPP1R15B, SERTAD1,
STAT3, KAT6A, CCNH, ZBTB21, UBAP1, CCDC9, SNORA70, SDE2, TANK, SMG1P3, GNA13, BCL6, SIAH1, SNORA48, CLEC2B, RELL1, ITPRIP, PATL1, PPP1R18, MCMBP, ERICH1, STX11, CDC26, TGIF1, DPYD,
TMEM140, SDCBP, HAPSTR1, ADPRM, NNMT, ZNF586, TNFRSF1A, GABPB1, PLAUR, LIMS1, ARV1, PLK3, TBC1D15, RIPK2, FNIP1, VTI1A, UBE2D3, IPMK, EMD, FBXW4P1, SNORD35B, GADD45A, ABHD5, ZNF654, TRIM38,
ZNF460, BACH1, TIPARP, PPP1R15A, RABGEF1, RBMS1, ZCCHC2, RYBP, LATS2, C11orf96, SYNE3, FEM1C, SOCS3, FCAR, C5AR1, SPOPL, DENND3, BCL3, TRAF6, BNIP2, FNDC3B, RELT, GATD1, BMX, JOSD1,
RRN3P2, GTF2B, EBLN2, NLRP3, CDC73, CCRL2, ZBTB16, SLC2A3, ZMYM5, RMC1, CBX5, MKLN1, GTPBP1, STAG1, SNORA27, SMG1P5, CLCN3, PXN-AS1, PCBP1, ADAMTS1, KDM6B, HELB, PRXL2C, LRRC70, NR4A3,
BRD4, SNORA52, COQ10B, YY1AP1, MYNN, SNAP23, SNORD89, LINC00222, EMILIN2, MAP3K2, CD302, RARA-AS1, CCNL1, SEC24B, CASP4, CHIC2, PIAS1, SAP30, HECA, RALGPS1, VMP1, NUTM2A-AS1, GBP2, SLC15A4, AREG,
ARNT, GMEB1, LIMS1-AS1, ATXN7L3B, PPP1R26, SH3BP5, PRPF18, ZBTB2, PLEKHM3, TANGO6, DGCR11, POU5F1P3, PPRC1, PICALM, RABL6, LINC01265, CD55, MAP3K3, ABHD13, CYP20A1, USP15, SNAI1, ACSL1, ZNF438, MRFAP1L1,
MEDAG, SPIDR, LCP2, RNF170, RAB8B, CFLAR-AS1, CREBRF, EIF4A3, UBALD2, EHMT2, DDIT4, RNF169, IRAK3, HLX, ARAP1-AS2, SH2B1, ERI1, TLE3, IFNGR2, LITAF, NKAP, ARL5B, BANP, PTPA, PGS1,
PIGA, DLG3, ATXN7, OSM, DIAPH2, PDK3, FXYD5, CCDC59, STOM, SAMD12, OSMR, KLF9, LINC00989, SNHG15, FOXO3, TNFRSF1B, TLR2, ZFP36, MAGEF1, TPD52, RELB, INE1, MCL1, TNPO2, TREM1,
NRBF2, IRF2, CBLB, DUSP1, HTRA2, WHAMM, ADAMTS9, DNTTIP2, RBM15, HCAR3, VNN3P, ATP8B4, MSN, PAK2, KLF6, SREBF2, GRAMD1A, ZYX, ALKBH1, IL1RAP, CCNT1, NAPEPLD, KIAA0040, ABHD10, CYTIP,
CRISPLD2, PIK3CA, STOX2, CD300E, TFE3, BST1, PIM1, NAP1L4, PTPN12, HBP1, GDAP2, LINC-PINT, CARD19, ACOT9, MAP2K3, NDEL1, TNFAIP6, BTRC, TRIM2, EXD2, H2BC4, UPF3A, TMEM167B, ALPK1, SAMSN1

Transcription factor: NFIL3 (nuclear factor, interleukin 3 regulated)
